# Fructose-1,6-diphosphatase Deficiency

Organism: Mus musculus
Source: PathWhiz, Enrichment Map gene sets
Note: members projected from human orthologs

Genes (18):
Aldob, Bpgm, Cad, Eno1b, Fbp2, G6pc3, Galm, Gapdhs, Gpi1, Hk1, Mdh2, Mpc1, Pank4, Pck2, Pgam1, Slc25a18, Slc2a13, Tpi1

Identifier: PW121882
